Organism: Xenopus laevis
Source: Gene Ontology annotations
Aspect: molecular function
Evidence codes: IEA electronic annotation

Genes annotated directly (1):
- ccl20.L: enables, IEA

Further genes annotated to more specific terms (15):
ccl5.L, cxcl8a.S, cxcl10.S, cxcl12.L, cxcl8a.2.S, cxcl8b.S, cxcl2.S, cxcl12.S, cxcl14.L, ccl4.L, cxcl8b.2.L, cxcl8a.L, cxcl10.L, cxcl13.L, cxcl8a.2.L

GO term: chemokine receptor binding
Binding to a chemokine receptor.
Identifier: GO:0042379
Parent terms: is a G protein-coupled receptor binding; is a cytokine receptor binding
Child terms with annotated genes: chemokine activity (16)
